Organism: Homo sapiens
Source: Harmonizome dataset Reactome Pathways 2014
Set type: pathway

Genes (9):
- EEF2K (eukaryotic elongation factor 2 kinase)
- EIF4B (eukaryotic translation initiation factor 4B)
- EIF4G1 (eukaryotic translation initiation factor 4 gamma 1)
- MLST8 (MTOR associated protein MLST8)
- MTOR (mechanistic target of rapamycin kinase)
- RHEB (Ras homolog, mTORC1 binding)
- RPS6 (ribosomal protein S6)
- RPS6KB1 (ribosomal protein S6 kinase B1)
- RPTOR (regulatory associated protein of MTOR complex 1)

Gene set: S6K1-mediated signalling
